Human enterovirus C118 VP1
Homo sapiens, Enrichr library Virus-Host PPI P-HIPSTer 2020

Set type: human proteins that interact, or are predicted to interact, with a virus or viral protein
Resource: http://phipster.org/

Genes (47):
ARHGEF4, ATM, ATP1B1, B2M, BAG3, BRCA1, CD4, CD55, CD8A, CSNK2A1, CTNNB1, DIAPH1, ELAVL1, EP300, EVL, EZR, FASLG, FLNA, FN1, GRB2, HSPA5, ICAM1, ICAM2, ICAM4, ICAM5,
KIR3DS1, LILRB1, LILRB2, NPM1, PFAS, PLCG1, SFN, SQSTM1, SRC, SRPK2, STAT1, STAT3, TP53, TTN, VARS1, VCAM1, YWHAB, YWHAE, YWHAG, YWHAH, YWHAQ, YWHAZ
